Organism: Danio rerio
Source: FishEnrichr library GO Biological Process GeneRIF Predicted zscore
Set type: genes predicted for the term from their co-expression with genes already linked to it

Genes (49):
- abrab (actin binding Rho activating protein b)
- kat6a (lysine acetyltransferase 6A)
- shox (shox homeobox)
- sim1a (SIM bHLH transcription factor 1a)
- zdhhc16a (zDHHC palmitoyltransferase 16a)
- pax9 (paired box 9)
- ppargc1a (peroxisome proliferator-activated receptor gamma, coactivator 1 alpha)
- oprm1 (opioid receptor, mu 1)
- atp1a1a.2 (ATPase Na+/K+ transporting subunit alpha 1a, tandem duplicate 2)
- hsp70.3 (heat shock cognate 70-kd protein, tandem duplicate 3)
- nav3 (neuron navigator 3)
- fgfrl1b (fibroblast growth factor receptor like 1b)
- olfm1a (olfactomedin 1a)
- unc5b (unc-5 netrin receptor B)
- asic1a (acid sensing ion channel subunit 1a)
- quob (quattro b)
- myog (myogenin)
- gcm2 (GCM transcription factor 2)
- lrp5 (low density lipoprotein receptor-related protein 5)
- slc12a10.2 (solute carrier family 12 member 10, tandem duplicate 2)
- arnt2 (aryl hydrocarbon receptor nuclear translocator 2)
- clcn2c (chloride voltage-gated channel 2c)
- draxina (dorsal inhibitory axon guidance protein a)
- foxo3b (forkhead box O3b)
- rab6a (RAB6A, member RAS oncogene family)
- satb2 (SATB homeobox 2)
- fgfr1a (fibroblast growth factor receptor 1a)
- lgr4 (leucine rich repeat containing G protein-coupled receptor 4)
- ahr2 (aryl hydrocarbon receptor 2)
- epha4b (eph receptor A4b)
- chn1 (chimerin 1)
- pax1b (paired box 1b)
- pdlim5a (PDZ and LIM domain 5a)
- foxi3a (forkhead box I3a)
- grhl1 (grainyhead like transcription factor 1)
- lurap1 (leucine rich adaptor protein 1)
- per1b (period circadian clock 1b)
- zbtb33 (zinc finger and BTB domain containing 33)
- erbb3a (erb-b2 receptor tyrosine kinase 3a)
- twsg1a (twisted gastrulation BMP signaling modulator 1a)
- ldb2a (LIM domain binding 2a)
- foxq1b (forkhead box Q1b)
- ppp3ca (protein phosphatase 3, catalytic subunit, alpha isozyme)
- kidins220b (kinase D interacting substrate 220b)
- mmp11a (matrix metallopeptidase 11a)
- mul2 (mitochondrial E3 ubiquitin protein ligase 2)
- slc4a1b (solute carrier family 4 member 1b (Diego blood group))
- gata3 (GATA binding protein 3)
- ambra1b (autophagy and beclin 1 regulator 1b)

Gene list: chloride transport (GO:0006821)
